breast carcinoma in situ
Mus musculus, Alliance of Genome Resources disease annotations

An in situ carcinoma that is located in the breast.

Identifier: DOID:8791
Synonyms: carcinoma in situ of breast; non-infiltrating carcinoma of breast
Parent terms: is a breast carcinoma; is a in situ carcinoma
Child terms with annotated genes: ductal carcinoma in situ (60); mammary Paget's disease (1)
Evidence codes: IEA electronic annotation

Associated genes (1):
- Igf2r (insulin-like growth factor 2 receptor): implicated via orthology, IEA based on IGF2R (Hsa)

Further genes annotated to more specific terms (60):
- Akr1c18 (aldo-keto reductase family 1, member C18)
- Ptges (prostaglandin E synthase)
- Fosl1 (fos-like antigen 1)
- Tymp (thymidine phosphorylase)
- Ang3 (angiogenin, ribonuclease A family, member 3)
- Brca1 (breast cancer 1, early onset)
- Hif1a (hypoxia inducible factor 1, alpha subunit)
- Erbb2 (erb-b2 receptor tyrosine kinase 2)
- Socs1 (suppressor of cytokine signaling 1)
- Pgr (progesterone receptor)
- Akr1c21 (aldo-keto reductase family 1, member C21)
- Top2a (topoisomerase (DNA) II alpha)
- Akr1c13 (aldo-keto reductase family 1, member C13)
- Ar (androgen receptor)
- Akr1c19 (aldo-keto reductase family 1, member C19)
- Rb1 (RB transcriptional corepressor 1)
- Socs3 (suppressor of cytokine signaling 3)
- Akr1c14 (aldo-keto reductase family 1, member C14)
- Pak2 (p21 (RAC1) activated kinase 2)
- Akr1c12 (aldo-keto reductase family 1, member C12)
- Akr1c20 (aldo-keto reductase family 1, member C20)
- Ccnd2 (cyclin D2)
- Akr1cl (aldo-keto reductase family 1, member C-like)
- Flt1 (FMS-like tyrosine kinase 1)
- Trp53 (transformation related protein 53)
- Erbb4 (erb-b2 receptor tyrosine kinase 4)
- St14 (suppression of tumorigenicity 14 (colon carcinoma))
- Ptgs2 (prostaglandin-endoperoxide synthase 2)
- Timp4 (tissue inhibitor of metalloproteinase 4)
- Cdkn1a (cyclin dependent kinase inhibitor 1A)
- Brca2 (breast cancer 2, early onset)
- Ptk2 (PTK2 protein tyrosine kinase 2)
- Rela (Rela proto-oncogene, NFKB subunit)
- Akr1c6 (aldo-keto reductase family 1, member C6)
- Mmp2 (matrix metallopeptidase 2)
- Ang (angiogenin, ribonuclease, RNase A family, 5)
- Socs2 (suppressor of cytokine signaling 2)
- Ccnd1 (cyclin D1)
- Mmp9 (matrix metallopeptidase 9)
- Tff1 (trefoil factor 1)
- Timp2 (tissue inhibitor of metalloproteinase 2)
- Notch4 (notch 4)
- Bnip3 (BCL2/adenovirus E1B interacting protein 3)
- Ang6 (angiogenin, ribonuclease A family, member 6)
- Anxa1 (annexin A1)
- Birc5 (baculoviral IAP repeat-containing 5)
- Casp6 (caspase 6)
- Ang5 (angiogenin, ribonuclease A family, member 5)
- Ang2 (angiogenin, ribonuclease A family, member 2)
- Stat5a (signal transducer and activator of transcription 5A)
- Areg (amphiregulin)
- Ang4 (angiogenin, ribonuclease A family, member 4)
- Hoxb13 (homeobox B13)
- Klk10 (kallikrein related-peptidase 10)
- Bcl2 (B cell leukemia/lymphoma 2)
- Vegfa (vascular endothelial growth factor A)
- Src (src proto-oncogene, non-receptor tyrosine kinase)
- Erbb3 (erb-b2 receptor tyrosine kinase 3)
- Prkca (protein kinase C, alpha)
- Tert (telomerase reverse transcriptase)
